Organism: Rattus norvegicus
Source: Gene Ontology annotations
Aspect: biological process
Evidence codes: IEA electronic annotation; ISO sequence orthology

Genes annotated directly (4):
- Il12rb1 (interleukin 12 receptor subunit beta 1): involved in, ISO
- Il23r (interleukin 23 receptor): involved in, ISO
- Mir301a (microRNA 301a): acts upstream of or within, ISO
- Tyk2 (tyrosine kinase 2): involved in, ISO

Genes annotated directly: involved in, IEA; ISO (4):
- Il12b (interleukin 12B)
- Il23a (interleukin 23 subunit alpha)
- Jak2 (Janus kinase 2)
- Stat3 (signal transducer and activator of transcription 3)

GO term: interleukin-23-mediated signaling pathway
The series of molecular signals initiated by interleukin-23 binding to its receptor on the surface of a target cell, and ending with the regulation of a downstream cellular process, e.g. transcription.
Identifier: GO:0038155
Synonyms: IL-23-mediated signaling pathway; interleukin-23-mediated signalling pathway
Parent terms: is a cytokine-mediated signaling pathway
